miR-263b-5p
Drosophila melanogaster, TargetScan Fly 7.2

Method: predicted from conserved seed matches in 3' UTRs; 8mer sites are usually the strongest, then 7mer-m8 and 7mer-A1

Predicted targets whose best site is 7mer-a1 (249):
2mit, acj6, Akt, Ald2, Alg3, Alg9, alpha-Man-Ib, Ance-3, Ank2, Archease, Arpc1, Atet, Atg4b, ato, bbc, beat-IIIc, bru3, Bsg, Bub1, BuGZ, Ca-Ma2d, cac, Cad74A, CanB2, capt,
CARPB, CDase, CdGAPr, cdm, Ced-12, CG10588, CG10710, CG1143, CG11537, CG12024, CG12290, CG12831, CG12984, CG12994, CG13117, CG13293, CG13323, CG13384, CG13398, CG13748, CG14015, CG14131, CG14763, CG14770, CG14982,
CG1513, CG15278, CG15356, CG1544, CG15747, CG1662, CG17075, CG17124, CG17325, CG2150, CG2865, CG30080, CG30083, CG30158, CG30419, CG3061, CG31741, CG31915, CG32195, CG32683, CG34231, CG34256, CG34288, CG34300, CG34342,
CG3746, CG3793, CG3955, CG42245, CG42305, CG42404, CG42450, CG4259, CG42638, CG42709, CG43187, CG43675, CG43783, CG44838, CG4497, CG45075, CG4615, CG4629, CG4839, CG5068, CG5440, CG5577, CG6282, CG7031, CG7214,
CG7564, CG7781, CG7990, CG8298, CG8778, CG8997, CG9205, Chsy, Cnep1r2, coro, Cpr97Eb, csw, CycY, Cyp6a18, Dg, Dgp-1, Diedel3, DIP-epsilon, DIP-eta, dnt, DopEcR, Dora, dpy, Drak, EcR,
Edc3, egh, elfless, Etf-QO, Fas2, fend, fipi, fwe, G9a, Glut1, GMF, Gp150, grn, hebe, heca, Hgsnat, Hph, Hr39, if, Ir67b, jing, kat80, Kr-h1, Ktl, Larp4B,
lbl, lilli, lmgA, luna, M7BP, mei-P26, Mes2, Mgat4a, mino, Mur2B, mura, nAChRalpha1, nemy, NfI, nmo, Nrg, nyo, odd, Ork1, otk, OtopLc, Pabp2, pan, Pcl, PDZ-GEF,
Pgant9, PGAP5, Phb1, PIG-F, PIG-V, Pka-R2, pod1, Polr1C, prg, promL, Prosap, ps, puf, pxb, Ranbp21, ras, Rbp6, Rbp9, repo, rhea, RhoGEF3, Rim, RSG7, rst, ru,
sage, santa-maria, Sap47, sca, scf, sdt, sens-2, Serinc, sha, sick, side-IV, side-VI, sina, sl, slo, sm, sns, Snx17, spel1, Spn47C, SPoCk, SppL, Src64B, ss, ssp2,
stan, tbc, tei, Tet, Thor, trn, Trpml, Tsp26A, Tsp42Ep, Tsp96F, ttv, Ugt302K1, unc-5, Unr, Usf, ush, Usp16-45, wash, Wdr37, wech, whip, wts, x16, zormin

Predicted targets whose best site is 7mer-m8 (87):
- mamo (maternal gene required for meiosis)
- Peritrophin-A (Peritrophin A)
- Atg17 (Autophagy-related 17)
- Fit1 (Fermitin 1)
- dachs (dachs)
- Ctu1 (Cytosolic thiouridylase subunit 1)
- CG9951 (uncharacterized protein)
- GATAe (GATAe)
- CG10874 (uncharacterized protein)
- osy (oskyddad)
- CG18870 (uncharacterized protein)
- tey (teyrha-meyrha)
- LanA (Laminin A)
- CG17163 (uncharacterized protein)
- CG8944 (uncharacterized protein)
- CG6527 (uncharacterized protein)
- trh (trachealess)
- CG14229 (uncharacterized protein)
- DnaJ-1 (DnaJ-like-1)
- CNBP (CCHC-type zinc finger nucleic acid binding protein)
- Reck (Reversion-inducing-cysteine-rich protein with kazal motifs)
- Rb97D (Ribonuclear protein at 97D)
- Sidpn (similar to Deadpan)
- CG13954 (uncharacterized protein)
- hth (homothorax)
- PpD3 (Protein phosphatase D3)
- naz (nazgul)
- Rnf146 (Ring finger protein 146)
- CG1628 (uncharacterized protein)
- CG43066 (uncharacterized protein)
- Usp10 (Ubiquitin specific protease 10)
- pot (papillote)
- CG8475 (uncharacterized protein)
- aop (anterior open)
- RtGEF (Rho-type guanine nucleotide exchange factor)
- CG8188 (uncharacterized protein)
- CG34133 (uncharacterized protein)
- LanB2 (Laminin B2)
- CG43347 (uncharacterized protein)
- gukh (GUK-holder)
- Mbs (Myosin binding subunit)
- Vlet (Valette)
- CenB1A (Centaurin beta 1A)
- NKAIN (Na,K-ATPase Interacting)
- CG13594 (uncharacterized protein)
- cic (capicua)
- CG32547 (uncharacterized protein)
- CG1572 (uncharacterized protein)
- Octbeta2R (Octopamine beta2 receptor)
- NaCP60E (Na channel protein 60E)
- CG32206 (uncharacterized protein)
- Pex19 (Peroxin 19)
- Dgk (Diacyl glycerol kinase)
- Mic26-27 (MICOS subunit 26/27)
- subdued (subdued)
- Dscam4 (Down syndrome cell adhesion molecule 4)
- Mkp3 (Mitogen-activated protein kinase phosphatase 3)
- sqd (squid)
- Vav (Vav guanine nucleotide exchange factor)
- ytr (yantar)
- dpr6 (defective proboscis extension response 6)
- CG9395 (uncharacterized protein)
- Sxl (Sex lethal)
- tgy (twiggy)
- norpA (no receptor potential A)
- CG30377 (uncharacterized protein)
- put (punt)
- CG14153 (uncharacterized protein)
- GluClalpha (Glutamate-gated chloride channel subunit alpha)
- Spec2 (Spec2)
- CG13739 (uncharacterized protein)
- CG8507 (uncharacterized protein)
- Sin3A (Sin3A)
- stx (stuxnet)
- Atg13 (Autophagy-related 13)
- HPS4 (Hermansky-Pudlak Syndrome 4)
- e(y)3 (enhancer of yellow 3)
- LRR (Leucine-rich repeat)
- Imp (IGF-II mRNA-binding protein)
- Art4 (Arginine methyltransferase 4)
- larp (La related protein)
- Tes (Testin)
- CG5267 (uncharacterized protein)
- CG3308 (uncharacterized protein)
- CG1812 (uncharacterized protein)
- CG18480 (uncharacterized protein)
- CG13506 (uncharacterized protein)

Predicted targets whose best site is 8mer (92):
- AANATL7 (Arylalkylamine N-acetyltransferase-like 7)
- aos (argos)
- arr (arrow)
- bru1 (bruno 1)
- Bx (Beadex)
- Ca-beta (Ca2+-channel-protein-beta-subunit)
- CanB (Calcineurin B)
- CG10376 (uncharacterized protein)
- CG10508 (uncharacterized protein)
- CG12531 (uncharacterized protein)
- CG13920 (uncharacterized protein)
- CG16779 (uncharacterized protein)
- CG1983 (uncharacterized protein)
- CG31145 (uncharacterized protein)
- CG31342 (uncharacterized protein)
- CG32813 (uncharacterized protein)
- CG3842 (uncharacterized protein)
- CG42271 (uncharacterized protein)
- CG42340 (uncharacterized protein)
- CG42342 (uncharacterized protein)
- CG42673 (uncharacterized protein)
- CG43102 (uncharacterized protein)
- CG43367 (uncharacterized protein)
- CG4374 (uncharacterized protein)
- CG43901 (uncharacterized protein)
- CG45087 (uncharacterized protein)
- CG46313 (uncharacterized protein)
- CG6040 (uncharacterized protein)
- CG6280 (uncharacterized protein)
- CG6550 (uncharacterized protein)
- CG6749 (uncharacterized protein)
- CG6753 (uncharacterized protein)
- CG9649 (uncharacterized protein)
- CG9663 (uncharacterized protein)
- chas (chascon)
- Chpf (Chondroitin polymerizing factor)
- Cngl (Cyclic nucleotide-gated ion channel-like)
- Coq5 (Coenzyme Q5)
- Cpr72Ec (Cuticular protein 72Ec)
- DIP-beta (Dpr-interacting protein beta)
- Dop1R1 (Dopamine 1-like receptor 1)
- Dop2R (Dopamine 2-like receptor)
- Drep2 (DNA fragmentation factor-related protein 2)
- Dscam2 (Down syndrome cell adhesion molecule 2)
- Dsp1 (Dorsal switch protein 1)
- dx (deltex)
- eg (eagle)
- ems (empty spiracles)
- FER (FER tyrosine kinase)
- fz4 (frizzled 4)
- Ggamma30A (G protein gamma subunit 30A)
- glec (gliolectin)
- hid (head involution defective)
- hwt (heavyweight)
- insc (inscuteable)
- Irk2 (Inwardly rectifying potassium channel 2)
- kek5 (kekkon 5)
- kek6 (kekkon 6)
- ko (knockout)
- Loxl2 (Lysyl oxidase-like 2)
- mahe (maheshvara)
- mbc (myoblast city)
- meso18E (meso18E)
- MRP (Multidrug-Resistance like Protein 1)
- mub (mushroom-body expressed)
- Myo95E (Myosin 95E)
- Nep4 (Neprilysin 4)
- NK7.1 (NK7.1)
- NSD (Nuclear receptor binding SET domain protein)
- Oct-TyrR (Octopamine-Tyramine receptor)
- pes (peste)
- pros (prospero)
- Ptp10D (Protein tyrosine phosphatase 10D)
- Ptp61F (Protein tyrosine phosphatase 61F)
- qkr54B (quaking related 54B)
- Rad51D (Rad51 recombinase D)
- Rbfox1 (RNA-binding Fox protein 1)
- Rilpl (Rab interacting lysosomal protein like)
- rin (rasputin)
- RunxB (Runt related B)
- side (sidestep)
- SLC5A11 (Sodium/solute co-transporter-like 5A11)
- smog (smog)
- spg (sponge)
- Suv3 (Suv3 helicase)
- Task6 (TWIK-related acid-sensitive K[+] channel 6)
- tio (tiptop)
- Tsp5D (Tetraspanin 5D)
- tup (tailup)
- WASp (WASp)
- wls (wntless)
- wor (worniu)
